Organism: Rattus norvegicus
Source: miEAA, KEGG mature

microRNAs (4):
- rno-miR-29b-3p
- rno-miR-200a-3p
- rno-miR-1-3p
- rno-miR-124-3p

microRNA set: Arrhythmogenic right ventricular cardiomyopathy
